ATP-dependent peptidase activity
Canis lupus familiaris, Gene Ontology annotations

Catalysis of the hydrolysis of peptide bonds, driven by ATP hydrolysis.

Identifier: GO:0004176
Parent terms: is a peptidase activity; is a ATP-dependent activity
Aspect: molecular function
Evidence codes: IBA biological aspect of ancestor; IEA electronic annotation

Genes annotated directly (7):
- SPG7 (SPG7 matrix AAA peptidase subunit, paraplegin): enables, IEA
- LONP2 (lon peptidase 2, peroxisomal): enables, IEA
- LONP1 (lon peptidase 1, mitochondrial): enables, IEA; IBA
- AFG3L2 (AFG3 like matrix AAA peptidase subunit 2): enables, IEA
- CLPP (caseinolytic mitochondrial matrix peptidase proteolytic subunit): enables, IEA; IBA
- YME1L1 (YME1 like 1 ATPase): enables, IEA; IBA
- CLPX (caseinolytic mitochondrial matrix peptidase chaperone subunit X): contributes to, IEA
